Organism: Homo sapiens
Source: Enrichr library Jensen DISEASES Experimental 2025
Set type: genes associated with a disease
Resource: http://diseases.jensenlab.org/

Genes (314):
SLC25A28 GALNT12 BTG4 DACT1 UGT2A1 GREM1 FEN1 ZGPAT APC ZBTB4 PLEKHG6 CYB5D1 EIF5A GPS2 FADS3 PTPN1 ZNF446 WRAP53 MZF1 KLF5 TMPRSS12 LRRC34 QTGAL WT1 SIRT3
IFITM2 RAC2 EXPH5 KCTD11 ARPC2 WNT4 LRRN4 SHBG NKX2-3 YIPF7 MROH7 NLGN2 SH2B3 KLF2 NEMP1 INPP5B DAGLA ZNF346 BMP5 GOLGA8N CLPTM1L TNFRSF1A HAO1 BMP4 SAT2
LTA4H TIMM22 ENTPD7 TNFSF13 LAMA5 TEC VIL1 NEK10 PIBF1 SLC35G6 SF3A3 ELK3 AAGAB ASAH2B EFNB3 SCGB1C1 TMEM88 SLAIN2 CHRDL2 RAB20 POLR2A COL15A1 CDKN2B PDGFRA TNFRSF6B
ACAP1 ZNF324 WASF3 RAB6B IFITM5 UIMC1 CNEP1R1 SPEM3 MECOM FADS1 TERT LTBR E2F6 ZBTB46 PSMD13 SLCO2A1 HMGCLL1 TTC4 ARFGEF2 TMEM102 CD9 JPH2 FAAP24 PGBD2 ATF1
EIF3H TXK CDK8 CHGB CRLS1 FMN1 C11orf65 SLC2A4RG PLCL1 MCM8 UBE2M TMEM95 GABRG1 SH3BP5L SLC4A7 DMRT1 CCND2 CELA3B RGMB CD44 GPATCH1 TRMT6 MYRF ANAPC10 TP53
TNRC6B PPIF CELA3A NEURL4 HK3 FADS2 RFXAP TMEM256 TULP1 MAFF ARHGAP11A UTP11 ITPR1 SRP19 SHMT2 POU2AF1 NAB2 SYNE1 SCNN1A NEBL EIF4A1 TTC22 LPAR1 POGLUT3 FHL3
FGFR4 XRRA1 MPDU1 OSBPL2 HLA-DRB1 TRPC6 LRP1 ELFN2 TMEM220 CTIF SLC12A7 SMAD9 SULT1E1 CFAP44 BMP2 VTI1A SHCBP1L RYK CDC42 RBBP8NL PARS2 LRRC31 UNC5A NLRP6 NXPH4
SOX15 DIP2B GREB1 METRNL GPBAR1 KANK1 GABRA2 PGGHG NPAT SCG5 POLD3 SLC16A8 CATIP BOC ABR RTEL1 SLC11A1 DHCR24 CNGA1 ESR1 PNKD RNF169 TTC33 PLA2G6 ATP1B2
TMBIM1 PREX1 NTSR2 TNK1 SPEM1 SPEM2 POU5F1B COL17A1 ACTRT3 COXFA4L2 ADPRM ZCCHC24 CHRNB1 SCFD2 FXR2 FKBP5 ARFRP1 GSX2 STAT6 ZBTB45 EPS15L1 ZNF672 MRM3 TRIM28 MTAP
TET2 IFITM3 MYNN DNM3 ZDHHC6 CWH43 HLA-DQA1 TIGAR ZMIZ1 SLK SLC27A5 ANGPTL5 PITX1 PICK1 NXN KDM6B MRTFA TOX2 SLC10A4 LAMC1 CDH3 CHD3 NAA38 ADSL LIME1
CTDSP1 SENP3 STMN3 PLSCR3 RHPN2 LRRIQ4 CABLES2 FGF11 HLA-DRB5 DMRTA1 POU3F1 FGF23 PDHX SULT1B1 SMAD3 LIPT2 CHMP2A SGSM3 ZNF692 SH3PXD2A ADRM1 A1CF TENT4B BAIAP2L2 SPATA18
CEP89 OCIAD2 TANC1 HHIP MYO1A CHD1 AP1M1 PIRT COL4A2 OCIAD1 NIPAL1 UTP23 ATM CYTH4 HEATR3 GMEB2 SMAD7 KCTD8 CD68 TMEM184B LNX1 RIC8A ALG5 SLC6A3 RASL11B
RPS21 BET1L PCDH15 IFITM1 RAD21 TNFSF12 DNAH2 STN1 ATXN2 TMEM258 AAMP CDH1 SLC6A19 SLC6A18

Gene list: ORGAN SYSTEM BENIGN NEOPLASM
